Organism: Mus musculus
Source: miEAA, miRTarBase mature

microRNAs (1):
- mmu-miR-297a-5p

microRNA set: Adam12
